Set: pulmonary alveolar hemorrhage
Species: Mus musculus (genes given as human orthologs)
Database: Harmonizome dataset MPO Gene-Phenotype Associations
Description: bleeding into the small sac-like dilations of the distal airspace of the lung (Mammalian Phenotype Ontology, MP_0010909)
Link: http://www.informatics.jax.org/searches/Phat.cgi?id=MP:0010909
Set type: phenotype
Association: gene-phenotype associations from phenotyping studies of knockout mice
Measurement: association by various assays depending on phenotype

Genes (14):
- RELB (RELB proto-oncogene, NF-kB subunit)
- MAN1A2 (mannosidase alpha class 1A member 2)
- NTF3 (neurotrophin 3)
- PTGER4 (prostaglandin E receptor 4)
- PRDX6 (peroxiredoxin 6)
- CRHR1 (corticotropin releasing hormone receptor 1)
- THBS1 (thrombospondin 1)
- ATOX1 (antioxidant 1 copper chaperone)
- PLAT (plasminogen activator, tissue type)
- HSPA5 (heat shock protein family A (Hsp70) member 5)
- COL1A1 (collagen type I alpha 1 chain)
- ABCA3 (ATP binding cassette subfamily A member 3)
- CHD2 (chromodomain helicase DNA binding protein 2)
- EPHA3 (EPH receptor A3)
